# severe congenital neutropenia 2

Organism: Xenopus laevis
Source: Alliance of Genome Resources disease annotations
Evidence codes: IEA electronic annotation

An autosomal dominant severe congenital neutropenia that has material basis in heterozygous mutation in the GFI1 gene on chromosome 1p22.1.

Associated genes (2):
- gfi1.L (growth factor independent 1 transcription repressor L homeolog): implicated via orthology, IEA based on GFI1 (Hsa)
- gfi1.S (growth factor independent 1 transcription repressor S homeolog): implicated via orthology, IEA based on GFI1 (Hsa)

Identifier: DOID:0112131
Synonyms: SCN2; severe congenital neutropenia, autosomal dominant 2
Parent terms: is a autosomal dominant severe congenital neutropenia
